Organism: Rattus norvegicus
Source: Rat Genome Database disease ontology annotations
Evidence codes: ISO sequence orthology

Genes annotated directly (2):
- Chd8 (chromodomain helicase DNA binding protein 8): ISO from OMIM; ISO from ClinVar PMID:18414213
- Micos13 (mitochondrial contact site and cristae organizing system subunit 13): ISO from ClinVar PMID:25741868

Disease: Intellectual Developmental Disorder with Autism and Macrocephaly
Characterized by impaired intellectual development, a highly penetrant autism spectrum phenotype, and macrocephaly. Caused by heterozygous mutation in the CHD8 gene on chromosome 14q11.
Identifier: DOID:9000443
Synonyms: AUTS18; CHD8-RELATED CONDITION; IDDAM
Parent terms: is a intellectual disability; is a autistic disorder; is a Macrocephaly
